X-linked ichthyosis
Xenopus tropicalis, Alliance of Genome Resources disease annotations

An ichthyosis that is characterized by a build-up of scales on the skin, typically on the back of the neck and trunk resulting from skin cells that do not properly separate from the outermost surface of the skin, and has material basis in X-linked recessive mutation or deletion of the STS gene on chromosome Xp22.

Identifier: DOID:1700
Synonyms: sex-linked ichthyosis; SSDD; Steroid Sulfatase Deficiency; STS deficiency; STS-RELATED CONDITION; STS-RELATED DISORDERS
Parent terms: is a X-linked recessive disease; is a ichthyosis; is a steroid inherited metabolic disorder; is a Genetic Skin Diseases
Evidence codes: IEA electronic annotation

Associated genes (2):
- sts (steroid sulfatase): implicated via orthology, IEA based on STS (Hsa)
- foxp3 (forkhead box P3): implicated via orthology, IEA based on Foxp3 (Mmu)
